Organism: Sus scrofa
Source: Gene Ontology annotations
Aspect: cellular component
Evidence codes: IEA electronic annotation

Genes annotated directly (2):
- PALS1 (protein associated with LIN7 1, MAGUK p55 family member): located in, IEA
- STX4 (syntaxin 4): located in, IEA

GO term: lateral loop
Non-compact myelin located adjacent to the nodes of Ranvier in a myelin segment. These non-compact regions include cytoplasm from the cell responsible for synthesizing the myelin. Lateral loops are found in the paranodal region adjacent to the nodes of Ranvier, while Schmidt-Lantermann clefts are analogous structures found within the compact myelin internode.
Identifier: GO:0043219
Parent terms: is a cellular anatomical structure; part of myelin sheath
